Organism: Xenopus laevis
Source: Alliance of Genome Resources disease annotations
Evidence codes: IEA electronic annotation

Associated genes (3):
- grhpr.2.L (glyoxylate reductase/hydroxypyruvate reductase, gene 2 L homeolog): implicated via orthology, IEA based on GRHPR (Hsa)
- grhpr.L (glyoxylate reductase/hydroxypyruvate reductase, gene 1 L homeolog): implicated via orthology, IEA based on GRHPR (Hsa)
- grhpr.S (glyoxylate reductase/hydroxypyruvate reductase, gene 1 S homeolog): implicated via orthology, IEA based on GRHPR (Hsa)

Further genes annotated to more specific terms (3):
agxt.L, hoga1.L, agxt.S

Disease: primary hyperoxaluria
A carbohydrate metabolic disorder characterized by impaired glyoxylate metabolism resulting in accumulation of oxalate throughout the body typically manifesting as kidney and bladder stones.
Identifier: DOID:2977
Synonyms: primary hyperoxalurias; primary oxalosis; primary oxaluria; primary oxalurias
Parent terms: is a carbohydrate metabolic disorder; is a Hyperoxaluria
Child terms with annotated genes: primary hyperoxaluria type 1 (2); primary hyperoxaluria type 2 (3); primary hyperoxaluria type 3 (1)
